# familial combined hyperlipidemia

Organism: Rattus norvegicus
Source: Alliance of Genome Resources disease annotations
Evidence codes: IEA electronic annotation; IEP expression pattern

A type of familial lipid metabolism disorder characterized by a variable pattern of elevated plasma CHOLESTEROL and/or TRIGLYCERIDES. Multiple genes on different chromosomes may be involved, such as the major late transcription factor (UPSTREAM STIMULATORY FACTORS) on CHROMOSOME 1.

Associated genes (16):
- Add1 (adducin 1): implicated via orthology, IEA based on ADD1 (Hsa)
- Alpl (alkaline phosphatase, biomineralization associated): marker via orthology, IEA based on ALPL (Hsa)
- Apoa2 (apolipoprotein A2): marker via orthology, IEA based on APOA2 (Hsa)
- Apob (apolipoprotein B): marker via orthology, IEA based on APOB (Hsa)
- Apoc3 (apolipoprotein C3): implicated via orthology, IEA based on APOC3 (Hsa)
- Apoe (apolipoprotein E): implicated via orthology, IEA based on APOE (Hsa)
- Hnf4a (hepatocyte nuclear factor 4, alpha): implicated via orthology, IEA based on HNF4A (Hsa)
- Lipc (lipase C, hepatic type): implicated via orthology, IEA based on LIPC (Hsa)
- Lpl (lipoprotein lipase): implicated via orthology, IEA based on LPL (Hsa)
- Serpine1 (serpin family E member 1): marker via orthology, IEA based on SERPINE1 (Hsa)
- Thbd (thrombomodulin): marker via orthology, IEA based on THBD (Hsa)
- Tlr2 (toll-like receptor 2): marker, IEP PMID:26497845 | marker via orthology, IEA based on TLR2 (Hsa)
- Tlr4 (toll-like receptor 4): marker via orthology, IEA based on TLR4 (Hsa) | marker, IEP PMID:26497845
- Tnfrsf1b (TNF receptor superfamily member 1B): implicated via orthology, IEA based on Tnfrsf1b (Mmu)
- Usf1 (upstream transcription factor 1): implicated via orthology, IEA based on USF1 (Hsa)
- Vwf (von Willebrand factor): marker via orthology, IEA based on VWF (Hsa)

Identifier: DOID:13809
Synonyms: familial combined hyperlipidemias; familial multiple lipoprotein-type hyperlipidemia; FCHL; hyperbetalipoproteinemia with prebetalipoproteinemia; HYPERLIPIDEMIA, FAMILIAL COMBINED, LPL RELATED; mixed hyperlipidaemia
Parent terms: is a familial hyperlipidemia
